Organism: Drosophila melanogaster
Source: FlyBase phenotype annotations (phenotypic class, or the anatomical structure affected)

Genes whose perturbation gives this phenotype (2):
- Dysb (Dysbindin): Dysb<e01028> (wandering third instar larval stage) PMID:28317021; Dysb<e01028> (wandering third instar larval stage, conditional) PMID:28317021
- Pldn (Pallidin): Pldn<Δ1> (wandering third instar larval stage, conditional) PMID:28317021; Pldn<Δ1> (wandering third instar larval stage) PMID:28317021

Phenotype: presynaptic endosome
